Organism: Rattus norvegicus
Source: Rat Genome Database disease ontology annotations
Evidence codes: ISO sequence orthology

Genes annotated directly (64):
- Med13l (mediator complex subunit 13L): ISO from ClinVar PMID:25741868
- Usp9x (ubiquitin specific peptidase 9, X-linked): ISO from ClinVar PMID:24607389
- Unc45b (unc-45 myosin chaperone B): ISO from ClinVar PMID:12356907
- Med12 (mediator complex subunit 12): ISO from ClinVar PMID:10405444
- Pogz (pogo transposable element derived with ZNF domain): ISO from ClinVar PMID:25741868
- Kat6a (lysine acetyltransferase 6A): ISO from ClinVar PMID:25741868
- Prr12 (proline rich 12): ISO from ClinVar PMID:25741868
- Ctcf (CCCTC-binding factor): ISO from ClinVar PMID:18654629
- Pgap3 (post-GPI attachment to proteins phospholipase 3): ISO from ClinVar PMID:25741868
- Cldn19 (claudin 19): ISO from ClinVar PMID:25741868
- Kdm6a (lysine demethylase 6A): ISO from ClinVar PMID:25741868
- Pten (phosphatase and tensin homolog): ISO from ClinVar PMID:25741868
- Med17 (mediator complex subunit 17): ISO from ClinVar PMID:25741868
- Shank3 (SH3 and multiple ankyrin repeat domains 3): ISO from ClinVar PMID:25741868
- Nsd1 (nuclear receptor binding SET domain protein 1): ISO from ClinVar PMID:25741868
- Kmt2a (lysine methyltransferase 2A): ISO from ClinVar PMID:25741868
- L1cam (L1 cell adhesion molecule): ISO from ClinVar PMID:25741868
- Stxbp1 (syntaxin binding protein 1): ISO from ClinVar PMID:16806828
- Crebbp (CREB binding lysine acetyltransferase): ISO from ClinVar PMID:25741868
- Nexmif (neurite extension and migration factor): ISO from ClinVar PMID:25741868
- Kdm5c (lysine demethylase 5C): ISO from ClinVar PMID:25741868
- Satb2 (SATB homeobox 2): ISO from ClinVar PMID:25741868
- Brwd3 (bromodomain and WD repeat domain containing 3): ISO from ClinVar PMID:25741868
- Taf1 (TATA-box binding protein associated factor 1): ISO from ClinVar PMID:25741868
- Nfix (nuclear factor I X): ISO from ClinVar PMID:25741868
- Celsr1 (cadherin, EGF LAG seven-pass G-type receptor 1): ISO from ClinVar PMID:25741868
- Nfia (nuclear factor I/A): ISO from ClinVar PMID:10518556
- Kansl1 (KAT8 regulatory NSL complex subunit 1): ISO from ClinVar PMID:25741868
- Nrxn1 (neurexin 1): ISO from ClinVar PMID:25741868
- Dis3l2 (DIS3-like 3'-5' exoribonuclease 2): ISO from ClinVar PMID:22306653
- Cdk13 (cyclin-dependent kinase 13): ISO from ClinVar PMID:25741868
- Ash1l (ASH1 like histone lysine methyltransferase): ISO from ClinVar PMID:25741868
- Zmynd11 (zinc finger, MYND-type containing 11): ISO from ClinVar PMID:25217958
- Zfp462 (zinc finger protein 462): ISO from ClinVar PMID:25741868
- Gabra2 (gamma-aminobutyric acid type A receptor subunit alpha 2): ISO from ClinVar PMID:25741868
- Col4a1 (collagen type IV alpha 1 chain): ISO from ClinVar PMID:12525718
- Rps6ka3 (ribosomal protein S6 kinase A3): ISO from ClinVar PMID:10094187
- Setd5 (SET domain containing 5): ISO from ClinVar PMID:25741868
- Setd1a (SET domain containing 1A, histone lysine methyltransferase): ISO from ClinVar PMID:25741868
- Pak3 (p21 (RAC1) activated kinase 3): ISO from ClinVar PMID:25741868
- Kmt2d (lysine methyltransferase 2D): ISO from ClinVar PMID:25741868
- Dennd5a (DENN domain containing 5A): ISO from ClinVar PMID:27431290
- Son (SON DNA and RNA binding protein): ISO from ClinVar PMID:25741868
- Col2a1 (collagen type II alpha 1 chain): ISO from ClinVar PMID:10353778
- Shank2 (SH3 and multiple ankyrin repeat domains 2): ISO from ClinVar PMID:25741868
- Wac (WW domain containing adaptor with coiled-coil): ISO from ClinVar PMID:21522184
- Rras2 (RAS related 2): ISO from ClinVar PMID:24148564
- Actn2 (actinin alpha 2): ISO from ClinVar PMID:25741868
- Scn1a (sodium voltage-gated channel alpha subunit 1): ISO from ClinVar PMID:25741868
- Nfib (nuclear factor I/B): ISO from ClinVar PMID:25741868
- Dock1 (dedicator of cyto-kinesis 1): ISO from ClinVar PMID:17670792
- Kat6b (lysine acetyltransferase 6B): ISO from ClinVar PMID:25741868
- Tcf4 (transcription factor 4): ISO from ClinVar PMID:18414213
- Myt1l (myelin transcription factor 1-like): ISO from ClinVar PMID:25741868
- Lmbrd2 (LMBR1 domain containing 2): ISO from ClinVar PMID:25741868
- Clcn3 (Cl-/H+ antiporter 3): ISO from ClinVar PMID:24033266
- Ppp3ca (protein phosphatase 3 catalytic subunit alpha): ISO from ClinVar PMID:25741868
- Slc25a26 (solute carrier family 25 member 26): ISO from ClinVar PMID:26522469
- Nrxn2 (neurexin 2): ISO from ClinVar PMID:25741868
- Bptf (bromodomain PHD finger transcription factor): ISO from ClinVar PMID:25741868
- Hivep2 (HIVEP zinc finger 2): ISO from ClinVar PMID:22294689
- Med13 (mediator complex subunit 13): ISO from ClinVar PMID:25741868
- Thoc2 (THO complex subunit 2): ISO from ClinVar PMID:25741868
- Mecp2 (methyl CpG binding protein 2): ISO from ClinVar PMID:11007980

Disease: body dysmorphic disorder
A somatoform disorder that involves an excessive concern about and preoccupation with a perceived defect in his or her physical features (body image).
Identifier: DOID:0060163
Synonyms: body dysmorphia; body dysmorphic disorders; Body Image Disfunction; Body Image Disfunctions; body image disorder; body image disorders
Parent terms: is a somatoform disorder
